cellular response to indolebutyric acid stimulus
Arabidopsis thaliana, Gene Ontology annotations

Any process that results in a change in state or activity of a cell (in terms of movement, secretion, enzyme production, gene expression, etc.) as a result of an indolebutyric acid stimulus.

Identifier: GO:0071366
Synonyms: cellular response to IBA stimulus
Parent terms: is a cellular response to auxin stimulus; is a response to indolebutyric acid; is a cellular response to nitrogen compound; is a cellular response to oxygen-containing compound
Aspect: biological process
Evidence codes: IMP mutant phenotype

Genes annotated directly (2):
- ABCG37 (pleiotropic drug resistance 9): acts upstream of or within, IMP PMID:20498067
- PEN3: acts upstream of or within, IMP PMID:20498067 | involved in, IMP PMID:19648296
